Organism: Homo sapiens
Source: Harmonizome dataset Klijn et al., Nat. Biotechnol., 2015 Cell Line Gene Expression Profiles
Set type: cell line
Association: gene-cell line associations by differential expression of gene across cell lines
Measurement: gene expression by RNA-seq

High expression (837):
MIX23, MRPS9, PRMT3, LARS1, APTX, TXNRD3, MRPL46, CCDC138, MRPS22, RPL12, EARS2, MRRF, MRPL30, SNORA32, FAT2, NIPSNAP2, ATPAF2, SNORD96A, MRPL1, SBF2-AS1, FASTKD3, MLYCD, ORC6, KICS2, NDUFAF7,
MRPL19, GOT2, MRPL3, MRPL35, CHORDC1, LRPPRC, GEMIN4, TICRR, KYAT3, TCP1, YTHDC1, AFG3L2, RPS26, COQ9, IMMT, DRG1, UMPS, DCUN1D5, ANAPC15, PAICS, CCT6A, MTERF1, PUS7, AASDH, MRPS17,
NAT10, FER1L5, SNORD36A, ATP1B3, MTIF2, GSPT1, TTC27, DLK2, DMAC1, RPP40, ZNF213-AS1, ATR, RBM27, SNORD80, HEATR3, CIP2A, C1QBP, TOM1L2, PRR14L, NDUFA8, NFU1, ELP5, SESN3, PTGES3, DNAJC7,
TCOF1, NPM1, HSPH1, COX10, MRPL18, GMPS, LRTOMT, TEFM, RBBP8, CHCHD10, PISD, DNAJC2, CMSS1, TRMT61B, SPRYD4, CHCHD2, SAAL1, GEMIN5, ARPIN-AP3S2, DYNC2H1, EXOSC3, SCO1, SETD6, AP3S2, PIGW,
MRPL47, TCERG1, CLHC1, HSPA1A, RPAIN, UTP4, GTPBP8, RUVBL1, KARS1, CS, HMMR, CCT4, PA2G4, SLC7A6OS, SNORA1, FANCI, DANCR, MRPL50, METTL15, HSPA1B, PSME3IP1, PCCB, FBXL19-AS1, U2SURP, XPO1,
WDR59, FLJ41757, RTCB, SRR, TRMT10C, EGFR, SEH1L, NUP107, FAM86JP, MRPS5, SET, GID4, PPM1G, TAMM41, GFM1, NACA, PPP1CB, FAM185A, MAT2B, NUP88, NFATC2IP, AIMP2, LYSMD4, PPARGC1B, GLOD4,
MRM3, FAM86C1P, LANCL2, THAP6, GLUD1, COQ3, NMRAL1, TRAF7, FIP1L1, DHRS11, DEPDC5, NAE1, PDF, RPS27A, CCT7, FAIM, EED, ELP4, RIOX2, RBMXL1, IFT38, SIGMAR1, FOCAD, NAA50, GLE1,
MTAP, ISY1, ISY1-RAB43, DNAAF10, DDX19B, INVS, TIMCC, MED11, PUM3, MRPL32, TRMO, MFN1, CYB5D1, HSP90AA1, CACYBP, PAAF1, GCNT1, LOC100507131, RNF169, NOB1, LCLAT1, WDR43, RSL1D1, AAAS, CTSV,
GCSH, ALDH3A2, ARPIN, TSR1, TTF1, TXNDC9, CIAPIN1, POLD3, OGFOD1, SOWAHC, LIAS, QTRT2, MYLK3, KATNB1, UQCC4, ZNF488, NPL, COQ2, DIPK2A, BUB1, MOB1A, NSUN3, LINC01004, YARS2, DHX9,
RFC1, CEP43, TRMT11, NBR2, PRSS54, FKBP4, B9D1, LOC645513, UBAC1, DHX35, SLC7A5, PDP1, SNORD77, ZNF326, COX5B, STOML2, MIP, USP39, PPA2, LINC00910, HIKESHI, CEP20, UNC45A, API5, IQCH,
AMER1, TSLIG2, ATP5F1B, ECI1, NLRX1, RXYLT1, CWC15, TMEM80, THAP11, NUP93, COPZ1, PDPR, IDH3B, CYCS, NDUFA9, PMS2, RPL26, PDHX, COG8, CCNJL, UNG, TANGO6, HSPE1, NADK2, MCCC1,
RBM28, ZDHHC23, PRC1-AS1, COPS3, RANBP2, NDUFAF8, MRPL45, MRPS18B, DNAJA1, MPDU1, PTPMT1, RMDN2, TMEM17, RABEPK, STARD7, NDUFA5, MTUS1, CCT2, METTL16, NFE2L2, HSPA1L, MTCH2, ANKRD26, HAUS6, PNPT1,
FIGNL1, E2F4, ANP32B, PIGV, TMEM126B, CLNS1A, DRC3, LOC100287896, YWHAE, WDR5, LOC100129484, PLCD1, CFAP263, LSG1, ANKRD31, CANX, GINS2, ZBED5-AS1, TIMMDC1, NUDT2, TBL3, ANKRD17, STIP1, PITPNA-AS1, LOC100506314,
TFCP2, RFWD3, GATD1, PPAT, CASKIN1, NAA35, RPA3, MPHOSPH10, TYSND1, NDUFB10, CDK12, REXO4, DDX39B, PRICKLE1, VWA5B2, MRPS18C, WDR70, PDCD2, SF3B6, TMEM186, LOC220729, CHCHD6, PIK3R4, ANKRD49, NCBP1,
BAG2, LINC01816, SMKR1, LLPH, FH, NLE1, PIK3C2A, SDHB, MAP3K4, GTF3C4, MPLKIP, IMPA2, PIGO, QSER1, BBX, PMPCA, ADCY10, LOC100506282, CDPF1, ABCF3, CHAC2, NUDT16, EEF1E1, MRPL21, DNAJA3,
RPL9, SNORD6, DNAJA2, METTL14, WDR19, NUP98, PSPH, ATP6V1G2-DDX39B, MTFMT, IL12RB2, VPS35, GAPDH, PRC1, LOC100506083, ETAA1, KIF9, NDUFB5, MED17, KANSL3, MRPS2, NEU3, EIF2A, SNORD118, PSMB6, SNORD14A,
MRPS11, LOC100506518, EMC8, TBL1XR1, UIMC1, BLM, SLC3A2, MRPL36, DAZAP2, TEKT4P2, ZBTB11, SLC38A7, RIDA, DDN, SHMT1, LIPT2, TOMM70, MLKL, DNAJC21, NCBP3, POLQ, TBP, COMMD9, CYB5D2, FUBP1,
INTS4, PRELID2, SUCLG1, XPA, GTPBP10, SENP3, ATG3, TIMM10B, CDIN1, NUP160, PGAP2, CAD, KLHL5, RRM1, FKBP11, UQCRC1, PRORSD1P, PHF10, EIF2AK2, YBX3, CEP57, XRRA1, NADSYN1, XPOT, CCT5,
NOL8, VPS33B, SNHG4, UBAC2-AS1, POLG, CLUH, OTULIN, ALG8, PLPP6, BDH1, MRM1, KRIT1, C17orf75, HSPD1, NELFCD, PARP11, ARTN, SNORD12B, PVT1, GPN1, NOP16, SMYD5, CRYBG3, AASDHPPT, PSMD7,
ARMC10, ADAT1, DBR1, STRAP, NF1, TEX10, CTAGE7P, TMEM223, POTEF, MSMP, RNPS1, S100A2, MRPS34, EEF2KMT, RRAGA, PLPP1, NOPCHAP1, KRTCAP3, PPP1R26-AS1, FANCL, HAS3, FAR1, ZRANB3, NDUFS1, BRCA1,
NUDT21, ALG1, TRIM14, NUDT8, NSUN2, FAM120B, KYAT1, LYAR, RIPK4, GRPEL1, ASH1L-AS1, RNF20, NUP37, PTCD3, ZMYM1, TTC23L, ATP5ME, GAPVD1, USP6, ZFP64, IPO7, TSR3, HSPE1-MOB4, DHX8, UTP18,
ANAPC4, OXNAD1, NDUFV1, MRE11, PARL, ZBTB12, MCRS1, DNM1L, OPA1, ERAL1, RCL1, ZFP90, UQCC5, NGRN, CENPW, N4BP1, SSRP1, HDDC3, DPM1, DUS2, NPRL3, TFAP4, TACO1, NECTIN1, ANKRD16,
C11orf58, DHX33, ATXN10, GFM2, LOC257396, COL17A1, SART1, OAT, TYW3, MRPL58, PARN, CSNK2A2, NOLC1, SEPTIN10, SIRT3, RTN4IP1, NIT2, USF3, CKAP5, USP14, SRSF10, SNORD47, MBOAT1, MIS12, USP15,
PLD2, THOC1, MSH6, PSME3, TRIM66, SOCS2, LAS1L, VRK2, SPAST, ZNF782, CPSF4, MCM2, SLC25A39, MITD1, LDHB, EMSY, LEKR1, ING3, HSPA4, HMOX2, ERCC6L, NUP54, HNRNPK, YES1, GRHL3,
DPH6-DT, PRKAR1B, CSNK2B, NUDCD2, ECPAS, ZBED5, ATP6V1E2, SLC30A6, NFIB, SERHL2, ELAC2, CLCN2, MRPL23, CDK5RAP1, FASTKD1, ACACA, METTL1, RARS1, ATP5PB, EIF4ENIF1, HSP90AB2P, GPN2, LOC100630918, KIF24, RPAP3,
CDK4, GOT1, EBPL, MRPL11, HOMER1, TMX2, KLHL13, NDUFA10, TMEM107, HSD11B2, GALNT18, KIAA0753, CFAP43, BRCA2, AP1G1, COX4I1, ARL10, ARRDC4, LOC100129033, ERCC4, SNORD29, PCGF1, PTGDR2, EEF1G, MOGS,
POLR2C, SLC2A1-DT, TRIM41, SLC18B1, LARP1, LOC729088, PRIM1, DNAJC19, DDX19A, ATPSCKMT, AFG3L1P, BAG1, TARDBP, ANKRD42, LOC389247, MAIP1, GTSE1-DT, ATP5MC3, ZNF594, INCA1, TIMM22, CHTF8, ST6GALNAC2, FXYD3, SREBF1,
TOMM22, NUP50-DT, ZNF440, ZNF207, C4orf36, PPME1, SNORD65, PRPF8, TUG1, C22orf15, CPNE7, RANBP10, NDUFAF2, CCT3, DBIL5P, UTP6, LINC01134, CTDNEP1, MRPS7, LOC100506286, NIP7, AASS, ALG3, GRSF1, PSMD12,
AK3, LPAR6, INTS13, NDUFS6, COMMD2, MPL, G3BP1, PNO1, GTF3C2-AS1, AEBP2, SNORD79, MRPL16, DCTPP1, PPP1R14B, ASXL2, SNORD52, ARRDC1-AS1, GNAL, GRPEL2, CAPRIN1, OSBPL11, ZNF500, SNORA40, MRPS35, SWAP70,
VPS13A, SNORA33, CAAP1, ZNF595, NCBP2AS2, MSH2, SNRPG, PSMG1, MRPL28, POLE3, MACROD1, CNOT1, SNORD49A, SPATA17, ACAT2, MTRR, SLC4A11, ZNF638, CDH3, LRRC58, NDUFS3, FASTKD4, GPD1L, GYG1, WEE1,
DHODH, KPNB1, CLMB, CD109, ATP5PD, LARP4, WARS2, SPDYA, DOC2A, DTD2, SENP3-EIF4A1, RBL2, FKBPL, ZNF346, NOP2, PTPN2, NUP188, CCDC90B, DNAJC27, EXOC1, PDLIM1, PALS2, CEBPZ, DFFA, DYNLT2,
DNAAF5, SNORD5, DHX36, ENDOG, MCM9, HNRNPH1, GCLC, DAB2IP, LOC644656, EIF3M, KLHL9, LOC100272217, MRPL22, LOC100507424, SNX18, ZNF483, REL, ZNHIT3, SYPL1, PRMT2, POLR3K, FAHD2A, WLS, EHHADH, LINC01347,
LYRM4, HSD17B12, SACK1D, ATP5F1D, BCLAF1, TSFM, TOPORS, LOC100507599, KCTD1, LAGE3P1, CES2, ATP5F1C, RMP64, DCUN1D4, SNORD49B, LIMK2, EIF5A, MON1B, USP2-AS1, ZBTB43, HDAC8, EDARADD, TRIP13, RFC5, LOC648771,
BZW2, ABITRAM, HMCES, HELB, THADA, MSANTD4, CIBAR1, DDX28, ZNF695, MATK, RAPGEF5, MICALL1

Low expression (496):
ELAC1, FAM50A, ZSCAN12, ME2, CD79A, SPACDR, PLA2G4C, CTBP1-DT, DCUN1D3, ATG9B, ZSWIM4, PPP1R9B, CASS4, CSRNP1, PLEKHA4, ASTN2, ARHGEF2, CTBP1, ABCD1, FICD, TMEM205, TTN-AS1, CTBP1-AS, TNFRSF18, GGT1,
USP38, TMEM145, BATF2, CPT1C, LOC653739, DERL3, VTN, MMD, TNFRSF14, SEC16B, SEC22B, DNAJC15, CSGALNACT2, HCLS1, IDS, STOM, TOP1MT, CCDC7, FBXO42, EXOC5, SLC22A1, CLCN3, CCDC159, HABP4, MKNK2,
CCDC91, PCBP4, GSEC, PRAF2, C19orf12, STK40, PGRMC2, CACNA1G, ATOSB, RAPGEF2, HHIPL2, PSMB8, CALR, BBC3, MEF2D, LOC283887, CPNE5, RINL, CARD8, MAP3K7CL, GDI1, MICAL1, MAU2, VPS26B, BCL2L15,
BMF, TMEM169, FCGRT, SPRING1, SLC4A2, KNDC1, CACNA1A, TMEM218, ANKRD53, SRPRA, PAG1, TTN, TMEM229B, MAMSTR, VPS13C, PEAR1, P2RX6, LAPTM5, SFXN3, DEPP1, ABCB6, HLA-L, PROB1, GATAD2A, MSMO1,
NPRL2, FAM111A, GALNT10, TXNDC15, NPR2, PAPSS1, ZNF561-AS1, ACOX2, FUT2BP, RTBDN, SC5D, SMARCAD1, GPAT4, AKAP17A, CHST5, FAM87B, HCST, CALM1, ABHD8, CNIH3, KCTD20, RAB3D, ANGPTL6, SCARNA17, CPQ,
EPOR, ADCY4, DGAT1, ABCA7, SECISBP2L, NOS3, LIPE, SLC25A45, SH3TC1, SPCS3, MAN2B1, RASSF4, SYNE1, MIR3605, TMEM184C, CPEB4, MUC12, RGL3, BRSK1, GAB3, RAB42, SLC20A1, MBD1, CYTH2, ZNF333,
BAD, JUNB, CD27, SSC5D, PDZD7, DPYSL2, COLQ, IER2, LETM2, WBP2, RGL2, CC2D1B, APOE, GAS6-AS1, VWA1, CCDC74A, ARHGEF12, SPAG4, PMVK, FLNC, KIF17, ABTB1, JPH4, PHC2, ZFYVE1,
GCHFR, TRIM46, NFATC2, CDKN2D, ZFAND3, RNF24, TCEA3, AIP, UBC, CXXC5, ST3GAL4, SMPD1, DNAJB9, SIRAL1, PLEKHG2, ACAA2, PDE4A, IRF9, LMBR1L, MIR671, SMC1B, RENBP, GSDMD, KIRREL3, MAP1LC3A,
ARFIP1, SKIL, KCND1, NME3, PDE2A, LOC100507412, PIERCE2, SEC24D, GOLM2, ATP9B, POTEI, LOC729162, ODAD1, MEX3C, SUGP1, RAB4B-EGLN2, SHFL, LOC100288162, HLA-C, CORO1A, FNIP2, LAMTOR3, KASH5, CCR10, ARHGAP4,
GPR62, TACR2, SEC24B, TCAF2, MTM1, EPG5, CBLN3, MUC6, RNFT2, PSMD8, ATG16L2, NDFIP1, TMEM220, COX7A1, LINC01963, ZFAND6, TAPBPL, CD14, RBPJ, CUL9, SLC11A1, PLPPR2, CILP2, MSANTD2, SLIT1,
CISD2, GIPR, LOC338667, PARP10, ACTL10, DISP2, NBDY, EGLN2, PBX3, FAM111B, ZNF226, RABAC1, CDKN1A, PDE4B, XIAP, PPP1R36, ROCK1, KIRREL2, TMEM248, MAP7D2, SNX19, KIFAP3, KLHDC8B, TIMP2, LOC643387,
ATP6AP1, OTUB2, KLF10, LOC100130331, UBE2D3, APOL6, B3GALT6, SH3YL1, SEMA4F, TBCEL, HPCAL1, GAL3ST4, GJC2, SIRT2, IGDCC4, ZMYND10, ULK1, FYRD1, GP6, CCDC71L, PTPRN, AAGAB, BGLAP, TCN2, SOCS6,
HSF1, CAMK2N1, UBALD2, CELF6, XKR9, CTDSP1, MAPKAPK2, VWA7, CFAP96, RTN2, C6orf89, QPRT, MYL9, ARID3A, SSBP4, RN7SL1, ZNF211, LOC401010, UBE2L6, RAB17, VPS28, COL9A2, ZNF615, CHRNB1, MYH15,
SERTAD1, KIAA0513, ACRV1, RDH5, DCP1B, PPP1R18, GUK1, OVGP1, HELZ2, TNFRSF19, LINC00957, ZNF222, LOC728743, SMAD7, SH3BGRL3, PI4KAP2, RAB8B, ARMH1, HYI, C4orf46, SERINC3, RAB37, CORT, LYRM1, CYP27A1,
TKTL1, ADAM1A, CCDC167, MOB3A, AP1M1, RAP2C, LOC100289092, LRTM3, LOC100652768, CCDC181, GPR35, EPS15, POTEJ, CSF1R, SEMA3B, CMTM1, DBP, SYNE3, IL10RB-DT, CANT1, SLC35A1, CDCP2, ANO7, RBM7, PSAP,
GDPD5, SELENBP1, DCPS, PPP1R3B, NR1D1, MAP1S, NUDT4B, ZNF585A, KCNN4, PPP2R5B, DGAT2, LRP10, MAST2, MALT1, CARHSP1, LOC645405, FBXW7, C18orf32, ZNF610, AIFM3, RNF14, TMEM164, CHPF2, RGL1, GJA9,
LOC283588, RASA4B, BNIP3L, RRAS, GTF2H2C, PPOX, RHBDL2, CYBA, INSIG2, BLTP1, SLC9A6, STX2, KCNJ13, ZNF416, ZBTB20, TBR1, SPAG8, SMG1P3, BAHD1, CCDC87, KHNYN, SNX25, RASA4, BIN1, CLIC2,
TMEM245, ZMAT5, MIR4743, INTS6L, AGAP1, SLC9B1, SSR4, CTSW, TBC1D20, PNPLA8, WSB2, TBX6, TFEB, STT3A, STXBP1, DRP2, CDK17, GUSB, ADAM10, ARL8A, ZBTB7B, ASIC3, BPGM, NBPF11, SLC38A5,
ITGB1, IL15, ESAM, PIP5K1C, SLC66A2, SEL1L, LOC100129046, UNC13A, PGPEP1, FBXO8, JAK1, ITGA10, ANO8, EVI5L, NCSTN, DAB2, HSPA13, DHPS, IER3IP1, C2orf81, BTBD9, CCPG1, UBA7, GPSM3, RRAGB,
CATSPER1, TMPRSS5, SYT11, CASP3, KLHL8, PITPNM1, NAGK, ABR, IER5, CACNA1I, KLF13, DLL4, MYRF, DDAH2, ZMYND8, SCG5, CYB5R2, SH3KBP1, ZNF653, PLK3, HLA-B

Gene list: KYSE-450
disease: carcinoma, squamous cell (Cell Line Ontology, CLO_0007134)
